Organism: Homo sapiens
Source: Harmonizome dataset HMDB Metabolites of Enzymes
Set type: metabolite
Association: protein-metabolite associations by manual literature curation
Measurement: association by literature curation

Genes (34):
- CES1 (carboxylesterase 1)
- PNLIPRP1 (pancreatic lipase related protein 1)
- MOGAT2 (monoacylglycerol O-acyltransferase 2)
- CETP (cholesteryl ester transfer protein)
- DGAT1 (diacylglycerol O-acyltransferase 1)
- CPT1B (carnitine palmitoyltransferase 1B)
- LIPG (lipase G, endothelial type)
- MGLL (monoglyceride lipase)
- APOB (apolipoprotein B)
- P4HB (prolyl 4-hydroxylase subunit beta)
- MOGAT3 (monoacylglycerol O-acyltransferase 3)
- CEL (carboxyl ester lipase)
- APOA1 (apolipoprotein A1)
- APOC3 (apolipoprotein C3)
- CPT1A (carnitine palmitoyltransferase 1A)
- APOA5 (apolipoprotein A5)
- LIPC (lipase C, hepatic type)
- APOA4 (apolipoprotein A4)
- PNPLA4 (patatin like domain 4, phospholipase and triacylglycerol lipase)
- APOE (apolipoprotein E)
- PNLIPRP2 (pancreatic lipase related protein 2 (gene/pseudogene))
- LIPA (lipase A, lysosomal acid type)
- LIPF (lipase F, gastric type)
- CD36 (CD36 molecule (CD36 blood group))
- PNPLA3 (patatin like domain 3, 1-acylglycerol-3-phosphate O-acyltransferase)
- PNLIP (pancreatic lipase)
- LPL (lipoprotein lipase)
- LIPE (lipase E, hormone sensitive type)
- CPT2 (carnitine palmitoyltransferase 2)
- PLB1 (phospholipase B1)
- MOGAT1 (monoacylglycerol O-acyltransferase 1)
- SLC27A1 (solute carrier family 27 member 1)
- MTTP (microsomal triglyceride transfer protein)
- DGAT2 (diacylglycerol O-acyltransferase 2)

Gene set: TG(20:4(8Z,11Z,14Z,17Z)/18:0/20:5(5Z,8Z,11Z,14Z,17Z))
Link: http://www.hmdb.ca/metabolites/HMDB55552
